L-allo-threonine aldolase activity
Escherichia coli K-12, Gene Ontology annotations

Catalysis of the reaction: L-allo-threonine = glycine + acetaldehyde.

Identifier: GO:0008732
Synonyms: L-allo-threonine acetaldehyde-lyase activity
Parent terms: is a threonine aldolase activity
Aspect: molecular function
Evidence codes: EXP inferred from experiment; IBA biological aspect of ancestor; IDA direct assay; IEA electronic annotation

Genes annotated directly (2):
- glyA (serine hydroxymethyltransferase): enables, EXP PMID:10858298; EXP PMID:1517215; EXP PMID:19883126; EXP PMID:3891721; 1 more
- ltaE (low-specificity L-threonine aldolase): enables, IDA PMID:9692922; IBA; IEA
